Organism: Mus musculus
Source: miEAA, miRWalk GO mature

microRNAs (16):
- mmu-let-7b-5p
- mmu-miR-124-3p
- mmu-miR-149-5p
- mmu-miR-15a-5p
- mmu-miR-17-5p
- mmu-miR-181a-5p
- mmu-miR-1a-3p
- mmu-miR-23a-3p
- mmu-miR-23b-3p
- mmu-miR-297a-5p
- mmu-miR-340-5p
- mmu-miR-425-5p
- mmu-miR-449a-5p
- mmu-miR-541-5p
- mmu-miR-7b-5p
- mmu-miR-9-5p

microRNA set: GO0043274 phospholipase binding
